ChREBP activates metabolic gene expression
Homo sapiens, Harmonizome dataset Reactome Pathways 2014

Link: http://www.reactome.org/PathwayBrowser/#/R-HSA-163765
Set type: pathway

Genes (8):
ACACA, ACLY, MLX, FASN, AGPAT1, ACACB, PKLR, MLXIPL
